Organism: Canis lupus familiaris
Source: Gene Ontology annotations
Aspect: biological process
Evidence codes: IEA electronic annotation

Genes annotated directly (1):
- CER1 (cerberus 1, DAN family BMP antagonist): involved in, IEA

GO term: negative regulation of mesoderm development
Any process that stops, prevents or reduces the frequency, rate or extent of mesoderm development.
Identifier: GO:2000381
Parent terms: is a negative regulation of developmental process; is a regulation of mesoderm development
Regulates: negatively regulates mesoderm development
